Organism: Homo sapiens
Source: ChEA3 tissue library, cervix
Content: genes co-expressed with the factor in samples of this tissue

Co-expressed genes (300):
HARS2, ZNF416, ZSCAN21, PABIR1, WDR53, GCC1, MIEF1, TP53RK, ZKSCAN8P1, SMG8, ALKBH3, GEMIN8, MSL3B, RTN4IP1, VIPAS39, HASPIN, MARS2, TIMM22, ZNF311, ZNF112, PEX12, MAIP1, ZSCAN9, TIGD6, EIF2B1,
PDCD2, DMAC1, TMEM203, KBTBD4, DUS4L, RP11-111H13.1, BCS1L, ELP5, LYSMD1, ZBTB9, ATMIN, TRAPPC3, VCF1, KRT8P12, ZNF689, RP5-1028K7.3, LNP1, TMEM177, BOD1, RHOQP1, ACTRT3, TRIAP1, MRPS7, LIPT2, RPL5,
PEX11B, USP39, GMPR2, MRM3, DOLK, ZBED8, BBS10, FKBPL, TIGD2, ALKBH1, RPUSD2, PRKAG1, MRPL58, PTPN11, DCPS, TMEM11, ARV1, ZCCHC3, HMGB3P22, PARP2, TAF5, TCFL5, PKDREJ, NCBP2, ZBED8L,
PLPP6, AK2, ASB13, ZBTB14, ZNF263, S100A1, UNC50, PLEKHA8P1, ZNF202, PGBD1, S100A13, RTL6, PRADC1, BRAP, NDUFS2, SIRT3, ZBTB24, NCBP2AS2, ATP6V1G2, ZNF304, AC011290.5, RRAGA, ZNF691, ANKRD13C-DT, ARFIP2,
TMEM253, IFI27L1, UBE2FP3, ALG2, SART3, ZKSCAN5, ZNF184, EXTL2, NOP16, AKAP3, VPS33B, POLR2C, RHOBTB1, EID2, VPS45, RBM15B, ISCU, ZDHHC3, TNFSF4, NIF3L1, UBE2Q1, TAF7, DDX28, MKS1, URI1,
CCDC43, CSTF2T, TSLIG3A, ZBTB6, RP5-1047A19.6, TMEM237, HCCS, POP4, AMACR, COQ2, IDH3B, LTAP1, RP5-864K19.6, WBP1, RSAD1, PRKAB2, BRF2, MINAR1, MRPL9, SMARCD1, RUMY1, DCAF6, TSPYL4, MRPS30, CHCHD4,
TUSC2, ZNF77, ATPAF1, GLT8D1, ROM1, HSBP1L1, PDCD2L, CDC25C, ATG16L1, RP11-863K10.4, BLOC1S4, STK16, CIAO1, AL365181.1, NUDT17, SRSF8, CREB3L4, RAB41, KAT5, PSMG1, DCLRE1B, GORAB, DCTN2, POLR3D, DPH5,
ARHGAP42, TBL2, DHRS4L1, GNPAT, GATB, MCTS2, MRPS15, SPIN2B, RDH14, C6orf120, POFUT3, AGGF1, TMEM69, TOE1, TMEM186, EXOC8, RNF167, SPATA2, MTFR1, SNRNP40, RNF214, AUH, SNAPIN, LSM2, C9orf43,
POGLUT2, SH3BGR, TMOD4, HARS1, PEX39, BORA, FTSJ3, EPM2A, ARPC5L, BAG2, MRPS18B, HIBADH, DIMT1, SLC25A3, TOMM40L, MTND4P26, C8orf33, ZNF473, RING1, JTB, RP11-835E18.4, ORC5, RP3-468K18.6, TSSK4, POLR3F,
MKRN2, AAAS, HDLBP, MARVELD1, KDELR2, AC073063.10, UROD, TOR1A, CTB-52I2.4, NDUFA10, NAXE, NDUFS3, COPS6, RNF39, BAG5, SF3A3, GINS3, DOK4, PHF5A, COA4, MAGEF1, MRPL17, ERP29, TRIM32, CDYL,
SLC35B4, GPATCH3, WDR88, ZNF134, DNAJC9, C1GALT1C1L, SYCE2, KLHL12, MRPL11, LYPD6, SMCO3, RABEP1, MBLAC2, HOXD8, KIF13A, RUMY2, GINS2, RP11-762I7.5, NABP2, MTNAP1, ZNF530, HMBS, DHRS12, SLC35G1, ZNF227,
ZNF232, SSRP1, NELFE, CSDE1, PHYH, PPP1R8, UQCRFS1, SGCE, CYREN, ASB9, FCF1P2, KTI12, PITHD1, CDR2, ZNF18, ATXN1L, GOPC, COPS7A, SNAP47, RP11-203L2.3, SMYD5, GPANK1, WDR46, GOLGA5, MALSU1

Transcription factor: ZKSCAN4 (zinc finger with KRAB and SCAN domains 4)
